FKBP1A (Homo sapiens): relations recorded in curated interaction databases

FKBP1A interacts with AAR2 (BioGRID) [PMID 28515276]; ABAT (BioGRID) [PMID 35831314]; ABI2 (IntAct/BioGRID) [PMID 32296183]; ACVR1 (BioGRID) [PMID 22977237]; ACVR1B (IntAct/BioGRID) [PMID 15908921, 16720724]; ACVRL1 (BioGRID) [PMID 19592636]; ADAL (IntAct) [PMID 32814053]; AGL (BioGRID) [PMID 26344197]; AHSP (IntAct/BioGRID) [PMID 25416956]; AK8 (IntAct) [PMID 32814053]; ALDH4A1 (BioGRID) [PMID 35831314]; ALDH7A1 (BioGRID) [PMID 35831314]; ANXA1 (BioGRID) [PMID 35831314]; ANXA4 (IntAct) [PMID 32814053]; APEX1 (BioGRID) [PMID 28986522]; APP (IntAct/BioGRID) [PMID 21832049, 32814053]; ARL6IP4 (IntAct) [PMID 32814053]; ASB9 (IntAct) [PMID 32814053]; ASH2L (IntAct) [PMID 32814053]; ASIC4 (IntAct) [PMID 32814053]; BAG3 (BioGRID) [PMID 23824909]; BAHD1 (IntAct) [PMID 32814053]; BAP1 (BioGRID) [PMID 35446349]; BARD1 (BioGRID) [PMID 22990118]; BEX5 (IntAct) [PMID 32814053].
FKBP1A interacts with BMPR1A (BioGRID) [PMID 9663660]; BMPR1B (BIND) [PMID 15761153]; BRD4 (BioGRID) [PMID 32416067]; CCNF (BioGRID) [PMID 33729478, 36114006]; CD209 (IntAct) [PMID 32814053]; CDC42 (BioGRID) [PMID 31478661]; CDKN1A (IntAct) [PMID 32814053]; CEP170B (IntAct) [PMID 32814053]; CEP76 (IntAct) [PMID 32814053]; CFTR (IntAct) [PMID 36012204]; CHMP7 (IntAct) [PMID 32814053]; CITED1 (IntAct) [PMID 32814053]; CMBL (BioGRID) [PMID 35831314]; COMMD10 (IntAct) [PMID 32814053]; CTBP1 (BioGRID) [PMID 26344197]; CTSS (BioGRID) [PMID 35831314]; DCAF11 (BioGRID) [PMID 33783207]; DCAF16 (BioGRID) [PMID 31209349]; DDT (BioGRID) [PMID 35831314]; DHFR (BioGRID/HPRD) [PMID 12812497]; DNAJA3 (IntAct) [PMID 32814053]; DPF1 (IntAct) [PMID 32814053]; ELAVL1 (BioGRID) [PMID 19322201]; ENO1 (BioGRID) [PMID 26344197]; ENO2 (BioGRID) [PMID 26344197].
FKBP1A interacts with ENO3 (BioGRID) [PMID 26344197]; EPB41 (IntAct) [PMID 17353931]; ERBB2 (IntAct/BioGRID) [PMID 31980649]; ERBB3 (IntAct/BioGRID) [PMID 31980649]; ERBB4 (IntAct/BioGRID) [PMID 31980649]; FABP3 (BioGRID) [PMID 26344197]; FABP5 (BioGRID) [PMID 26344197]; FGF21 (IntAct) [PMID 32814053]; FKBP1B (IntAct) [PMID 11237759]; FKBP2 (BioGRID) [PMID 26344197]; FKBP4 (HPRD) [PMID 11164950]; FOSL1 (IntAct) [PMID 32814053]; GABPB1 (IntAct) [PMID 32814053]; GLMN (BioGRID/HPRD) [PMID 8955134, 11164950, 31490997]; GPC1 (BioGRID) [PMID 27576135]; GPI (BioGRID) [PMID 35831314]; GPX4 (BioGRID) [PMID 26344197]; GSTO2 (BioGRID) [PMID 26344197]; GSTT1 (BioGRID) [PMID 26344197]; GTF2A1 (IntAct) [PMID 32814053]; HAGHL (IntAct) [PMID 32814053]; HINT1 (BioGRID) [PMID 26344197]; HSD17B10 (BioGRID) [PMID 26344197]; HSP90AA1 (BioGRID) [PMID 30382094]; HSPE1 (BioGRID) [PMID 26344197].
FKBP1A interacts with HTR2A (BioGRID) [PMID 15190056]; INCA1 (IntAct) [PMID 32814053]; ITPR1 (BioGRID/HPRD) [PMID 8521476, 9346894, 16278292]; KCTD17 (IntAct) [PMID 32814053]; KLC3 (IntAct) [PMID 32814053]; LACTB2 (BioGRID) [PMID 35831314]; LAMTOR5 (IntAct) [PMID 32814053]; LARP4B (IntAct) [PMID 32814053]; MAP3K5 (IntAct) [PMID 32814053]; MAPT (IntAct/BioGRID) [PMID 30382094, 35063084]; MCM2 (BioGRID) [PMID 25963833]; MDM2 (BioGRID) [PMID 27617579]; MED20 (IntAct/BioGRID) [PMID 25281560]; METTL15 (IntAct) [PMID 32814053]; MID1 (IntAct/BioGRID) [PMID 25416956, 32296183]; MIP (IntAct) [PMID 32814053]; MLC1 (BioGRID) [PMID 19931615]; MSI2 (BioGRID) [PMID 26344197]; MSX2 (BioGRID) [PMID 35356984]; MTOR (BIND/IntAct/DIP/BioGRID/HPRD) [PMID 7539137, 7822316, 8662507, 10089303, 15268862, 15284440 and 12 more]; MYC (BIND) [PMID 12808131]; MYDGF (BioGRID) [PMID 35831314]; NAF1 (IntAct/BioGRID) [PMID 26496610]; NEUROD1 (IntAct) [PMID 32814053]; NLGN3 (IntAct/BioGRID) [PMID 25464930].
FKBP1A interacts with NME2 (BioGRID) [PMID 26344197]; NMRAL1 (BioGRID) [PMID 26344197]; NUDT19 (BioGRID) [PMID 35831314]; OTUD7B (IntAct) [PMID 32814053]; PDE4D (DIP) [PMID 18268335]; PEBP1 (IntAct/BioGRID) [PMID 31980649]; PELI3 (IntAct) [PMID 32814053]; PER1 (IntAct) [PMID 32814053]; PIN1 (BioGRID) [PMID 26344197]; PIR (BioGRID) [PMID 35831314]; PLEKHG4 (IntAct) [PMID 32814053]; PLEKHS1 (IntAct) [PMID 32814053]; PMAIP1 (BioGRID) [PMID 32913203]; PMM2 (BioGRID) [PMID 35831314]; POLA2 (IntAct) [PMID 32814053]; POLR3F (IntAct) [PMID 32814053]; PPIB (BioGRID) [PMID 26344197]; PPIF (BioGRID) [PMID 26344197]; PPIL1 (BioGRID) [PMID 35831314]; PPP3CA (BIND/HPRD) [PMID 7543369, 8521476]; PPP3R1 (BIND) [PMID 7543369]; PPP4R3A (BioGRID) [PMID 26344197]; PRPS1 (IntAct) [PMID 32814053]; PRR3 (IntAct) [PMID 32814053]; PSMF1 (IntAct) [PMID 32814053].
FKBP1A interacts with RAE1 (BioGRID) [PMID 26344197]; RANGRF (IntAct) [PMID 32814053]; RIPK4 (IntAct/BioGRID) [PMID 32707033]; RPS9 (IntAct/BioGRID) [PMID 30021884]; RPTOR (BioGRID) [PMID 15268862, 15467718]; RYR1 (IntAct/DIP/BioGRID/HPRD) [PMID 11171121, 11237759, 11279144, 12704193, 18268335]; RYR2 (IntAct) [PMID 11237759]; RYR3 (BioGRID/HPRD) [PMID 11171121, 11598113]; SELENBP1 (BioGRID) [PMID 35831314]; SERTAD4 (IntAct) [PMID 32814053]; SF3B4 (IntAct/BioGRID) [PMID 25416956]; SHLD3 (IntAct) [PMID 29656893]; SLC7A8 (IntAct) [PMID 32814053]; SMAD6 (IntAct) [PMID 16720724]; SMAD7 (IntAct/BioGRID) [PMID 16720724]; SNCA (IntAct) [PMID 32814053]; SOCS6 (IntAct) [PMID 32814053]; SOD1 (BioGRID) [PMID 26344197]; SPATA12 (IntAct) [PMID 32814053]; SPATS1 (IntAct) [PMID 32814053]; SYNCRIP (IntAct) [PMID 32814053]; TAF8 (IntAct) [PMID 32814053]; TAGLN (BioGRID) [PMID 26344197]; TAGLN2 (BioGRID) [PMID 26344197]; TAGLN3 (BioGRID) [PMID 26344197].
FKBP1A interacts with TGFB1 (BioGRID) [PMID 11960000, 23734213]; TGFB1I1 (HPRD) [PMID 12417722]; TGFBR1 (BIND/IntAct/DIP/BioGRID/HPRD) [PMID 7518616, 7791754, 10025408, 15761148, 15761153, 16049346 and 1 more]; TMEM61 (IntAct) [PMID 32814053]; TMTC1 (IntAct) [PMID 32814053]; TOMM40 (IntAct/BioGRID) [PMID 26496610]; TPI1 (BioGRID) [PMID 35831314]; TRIM67 (BioGRID) [PMID 36215168]; TRPC3 (BioGRID/HPRD) [PMID 15199065]; TRPC6 (BioGRID) [PMID 15199065]; TRPC7 (BioGRID) [PMID 15199065]; TSPAN2 (IntAct) [PMID 32814053]; TST (BioGRID) [PMID 35831314]; TXN (BioGRID) [PMID 26344197]; UBE2A (IntAct) [PMID 32814053]; UFC1 (BioGRID) [PMID 26344197]; VHL (IntAct) [PMID 17353931]; WBP1L (IntAct) [PMID 32814053]; YKT6 (BioGRID) [PMID 26344197]; YY1 (BioGRID/HPRD) [PMID 7541038]; ZKSCAN3 (IntAct) [PMID 32814053]; ZNF124 (IntAct) [PMID 32814053]; ZNF296 (IntAct) [PMID 32814053]; ZNF341 (IntAct) [PMID 32814053]; ZNF829 (IntAct) [PMID 32814053].
FKBP1A interacts with ZNG1A (IntAct) [PMID 32814053]; ZPR1 (BioGRID) [PMID 22939629]; ZRANB1 (BioGRID) [PMID 35944360].
FKBP1A is in a complex with PPP3CA (CORUM) [PMID 8524402]; PPP3R1 (CORUM) [PMID 8524402].